Phenotype: abnormal artery development
Species: Mus musculus
Database: Mouse Genome Informatics, Mammalian Phenotype annotations of single-gene genotypes
Description: anomaly in the process of forming the blood vessels that carry blood away from the heart
Identifier: MP:0003410
Parent terms: is a abnormal angiogenesis; is a abnormal artery morphology
Child terms with annotated genes: poor arterial differentiation (6); abnormal pharyngeal arch artery morphology (52); abnormal umbilical artery morphology (10); abnormal dorsal aorta morphology (81); abnormal aortic arch development (2); abnormal intersomitic artery morphology (5); abnormal vitelline artery morphology (2); persistent dorsal ophthalmic artery (5); persistent trigeminal artery (14)

Genes whose perturbation gives this phenotype (9):
- Abra (actin-binding Rho activating protein): Abra<tm1Eno>/Abra<tm1Eno> PMID:19778941
- Atf2 (activating transcription factor 2): Atf2<Tg(Gzma-Klra1)7Wum>/Atf2<+> PMID:17717295
- Ccm2 (cerebral cavernous malformation 2): Ccm2<tm1Sbn>/Ccm2<tm1Sbn> PMID:21596842
- Dll4 (delta like canonical Notch ligand 4): Dll4<tm1Nwg>/Dll4<+> PMID:15520367
- Eln (elastin): Eln<tm1Dyl>/Eln<tm1Dyl> PMID:9607766
- Flnb (filamin, beta): Flnb<Gt(BGB085)Byg>/Flnb<Gt(BGB085)Byg> PMID:17360453
- H2-Ab1 (histocompatibility 2, class II antigen A, beta 1): H2-Ab1<b-tm1Gru>/H2-Ab1<b-tm1Gru> PMID:17717295
- Plekhg5 (pleckstrin homology and RhoGEF domain containing G5): Plekhg5<tm1.1Jbar>/Plekhg5<tm1.1Jbar> PMID:18757825
- Tbx1 (T-box 1): Tbx1<tm1Bld>/Tbx1<+> PMID:23011393

Further genes annotated to more specific terms (130):
- Mapk7 (mitogen-activated protein kinase 7)
- Med24 (mediator complex subunit 24)
- Ptprj (protein tyrosine phosphatase receptor type J)
- Tll1 (tolloid-like)
- Prdm1 (PR domain containing 1, with ZNF domain)
- B9d2 (B9 protein domain 2)
- Zfp36l1 (zinc finger protein 36, C3H type-like 1)
- Kctd10 (potassium channel tetramerisation domain containing 10)
- Pik3ca (phosphatidylinositol-4,5-bisphosphate 3-kinase catalytic subunit alpha)
- Tgfb2 (transforming growth factor, beta 2)
- Tal1 (T cell acute lymphocytic leukemia 1)
- Gbx2 (gastrulation brain homeobox 2)
- Hif1a (hypoxia inducible factor 1, alpha subunit)
- Prrc2b (proline-rich coiled-coil 2B)
- Efnb2 (ephrin B2)
- Rbpj (recombination signal binding protein for immunoglobulin kappa J region)
- Cxcr4 (C-X-C motif chemokine receptor 4)
- Chd7 (chromodomain helicase DNA binding protein 7)
- Isl1 (ISL1 transcription factor, LIM/homeodomain)
- Ltap1 (lipid transport auxiliary protein 1)
- Kat6a (K(lysine) acetyltransferase 6A)
- Cdh5 (cadherin 5)
- Ptk2 (PTK2 protein tyrosine kinase 2)
- Pacc1 (proton activated chloride channel 1)
- Smad7 (SMAD family member 7)
- Psph (phosphoserine phosphatase)
- Myc (Myc proto-oncogene, bHLH transcription factor)
- Npat (nuclear protein in the AT region)
- Rasa1 (RAS p21 protein activator 1)
- Ece1 (endothelin converting enzyme 1)
- Atp11a (ATPase, class VI, type 11A)
- Wasf2 (WASP family, member 2)
- Rxra (retinoid X receptor alpha)
- Etv2 (ets variant 2)
- Mef2c (myocyte enhancer factor 2C)
- Smad2 (SMAD family member 2)
- Commd9 (COMM domain containing 9)
- Pnpla6 (patatin-like phospholipase domain containing 6)
- Setd5 (SET domain containing 5)
- Tbx4 (T-box 4)
- Hoxa13 (homeobox A13)
- Notch1 (notch 1)
- Poglut1 (protein O-glucosyltransferase 1)
- Ccn1 (cellular communication network factor 1)
- Elp1 (elongator complex protein 1)
- Adamts3 (ADAM metallopeptidase with thrombospondin type 1 motif 3)
- Sox4 (SRY (sex determining region Y)-box 4)
- Foxc1 (forkhead box C1)
- Nkx2-5 (NK2 homeobox 5)
- Bcas3 (BCAS3 microtubule associated cell migration factor)
- Bmp10 (bone morphogenetic protein 10)
- Krit1 (KRIT1, ankyrin repeat containing)
- Sh3pxd2a (SH3 and PX domains 2A)
- Stk11 (serine/threonine kinase 11)
- Wnk1 (WNK lysine deficient protein kinase 1)
- Foxo1 (forkhead box O1)
- Zmiz1 (zinc finger, MIZ-type containing 1)
- Aldh1a2 (aldehyde dehydrogenase family 1, subfamily A2)
- Ngfr (nerve growth factor receptor (TNFR superfamily, member 16))
- Cmip (c-Maf inducing protein)
- Bmp5 (bone morphogenetic protein 5)
- Polb (polymerase (DNA directed), beta)
- Tmem100 (transmembrane protein 100)
- Tfap2a (transcription factor AP-2, alpha)
- Notch3 (notch 3)
- Fgf8 (fibroblast growth factor 8)
- Adm (adrenomedullin)
- Tbx6 (T-box 6)
- Flt1 (FMS-like tyrosine kinase 1)
- Vezf1 (vascular endothelial zinc finger 1)
- Brd2 (bromodomain containing 2)
- Nsun2 (NOL1/NOP2/Sun domain family member 2)
- Traf6 (TNF receptor-associated factor 6)
- Flt4 (FMS-like tyrosine kinase 4)
- Edn1 (endothelin 1)
- Apela (apelin receptor early endogenous ligand)
- Ltbp1 (latent transforming growth factor beta binding protein 1)
- Lx (luxate)
- Tbx2 (T-box 2)
- Rpgrip1l (Rpgrip1-like)
- Plxnd1 (plexin D1)
- Morc2a (microrchidia 2A)
- Itga5 (integrin alpha 5 (fibronectin receptor alpha))
- Mib1 (MIB E3 ubiquitin protein ligase 1)
- H13 (histocompatibility 13)
- Mrtfb (myocardin related transcription factor B)
- arco
- Hdac7 (histone deacetylase 7)
- Ttn (titin)
- Del(16Es2el-Sept5)3Bld
- Kat7 (K(lysine) acetyltransferase 7)
- Mycn (Mycn proto-oncogene, bHLH transcription factor)
- pal
- Rdh10 (retinol dehydrogenase 10 (all-trans))
- Smad5 (SMAD family member 5)
- Foxh1 (forkhead box H1)
- T (brachyury, T-box transcription factor T)
- Acvrl1 (activin A receptor, type II-like 1)
- Nrp1 (neuropilin 1)
- Eng (endoglin)
- Cxcl12 (C-X-C motif chemokine ligand 12)
- Foxc2 (forkhead box C2)
- Ripply3 (ripply transcriptional repressor 3)
- Tdg (thymine DNA glycosylase)
- Map3k7 (mitogen-activated protein kinase kinase kinase 7)
- 1700067K01Rik (RIKEN cDNA 1700067K01 gene)
- Ednra (endothelin receptor type A)
- Del(16T10-Hira)4Bld
- Ramp2 (receptor (calcitonin) activity modifying protein 2)
- Cert1 (ceramide transporter 1)
- Lmo2 (LIM domain only 2)
- Rasip1 (Ras interacting protein 1)
- Smg9 (SMG9 nonsense mediated mRNA decay factor)
- Hand2 (heart and neural crest derivatives expressed 2)
- Cxadr (coxsackie virus and adenovirus receptor)
- Cirsr (corepressor of RBPJ and splicing regulator)
- Myocd (myocardin)
- Kdr (kinase insert domain protein receptor)
- Actn4 (actinin alpha 4)
- Lemd3 (LEM domain containing 3)
- Pxn (paxillin)
- Pax3 (paired box 3)
- Gata3 (GATA binding protein 3)
- Fn1 (fibronectin 1)
- Chrd (chordin)
- Pitx2 (paired-like homeodomain transcription factor 2)
- Paxip1 (PAX interacting (with transcription-activation domain) protein 1)
- Vegfa (vascular endothelial growth factor A)
- Pax9 (paired box 9)
- Scx (scleraxis scleraxis bHLH transcription factor)
